# PMC9010035-Table2.XLSX-down Sample 3- Vs Sample 0-Unnamed 1

Organism: Homo sapiens
Source: Enrichr library Rummagene signatures
Set type: gene sets mined from supplementary tables of open-access papers
Resource: https://rummagene.com/

Labelled down (143):
- ACY1 (aminoacylase 1)
- AGPAT3 (1-acylglycerol-3-phosphate O-acyltransferase 3)
- ANAPC11 (anaphase promoting complex subunit 11)
- AP3M2 (adaptor related protein complex 3 subunit mu 2)
- APOL1 (apolipoprotein L1)
- APOL2 (apolipoprotein L2)
- ARPC1B (actin related protein 2/3 complex subunit 1B)
- ATP9A (ATPase phospholipid transporting 9A)
- B2M (beta-2-microglobulin)
- BCL7B (BAF chromatin remodeling complex subunit BCL7B)
- BMF (Bcl2 modifying factor)
- CACFD1 (calcium channel flower domain containing 1)
- CD164 (CD164 molecule)
- CD274 (CD274 molecule)
- CD320 (CD320 molecule)
- CENPO (centromere protein O)
- CLDN12 (claudin 12)
- CMTM4 (CKLF like MARVEL transmembrane domain containing 4)
- CNEP1R1 (CTD nuclear envelope phosphatase 1 regulatory subunit 1)
- COPS7A (COP9 signalosome subunit 7A)
- COX7A2L (cytochrome c oxidase subunit 7A2 like)
- CREB3L2 (cAMP responsive element binding protein 3 like 2)
- DOK1 (docking protein 1)
- DSTN (destrin, actin depolymerizing factor)
- EHD1 (EH domain containing 1)
- EPDR1 (ependymin related 1)
- ETFRF1 (electron transfer flavoprotein regulatory factor 1)
- FAM174C (family with sequence similarity 174 member C)
- FAM219A (family with sequence similarity 219 member A)
- FBLN2 (fibulin 2)
- FILIP1L (filamin A interacting protein 1 like)
- FOXQ1 (forkhead box Q1)
- G6PC3 (glucose-6-phosphatase catalytic subunit 3)
- GABARAPL1 (GABA type A receptor associated protein like 1)
- GABARAPL3 (GABA type A receptor associated protein like 3 (pseudogene))
- GNG2 (G protein subunit gamma 2)
- GPD1L (glycerol-3-phosphate dehydrogenase 1 like)
- GPX1 (glutathione peroxidase 1)
- HAUS2 (HAUS augmin like complex subunit 2)
- HBA1 (hemoglobin subunit alpha 1)
- HBA2 (hemoglobin subunit alpha 2)
- HEXIM2 (HEXIM P-TEFb complex subunit 2)
- HGSNAT (heparan-alpha-glucosaminide N-acetyltransferase)
- HIVEP1 (HIVEP zinc finger 1)
- HS3ST2 (heparan sulfate-glucosamine 3-sulfotransferase 2)
- HSD17B14 (hydroxysteroid 17-beta dehydrogenase 14)
- IKZF4 (IKAROS family zinc finger 4)
- KCTD20 (potassium channel tetramerization domain containing 20)
- KIAA1191 (KIAA1191)
- LAMTOR5 (late endosomal/lysosomal adaptor, MAPK and MTOR activator 5)
- LDLRAP1 (low density lipoprotein receptor adaptor protein 1)
- LEPROT (leptin receptor overlapping transcript)
- LGR4 (leucine rich repeat containing G protein-coupled receptor 4)
- LIMK1 (LIM domain kinase 1)
- LIPT1 (lipoyltransferase 1)
- LRRC32 (leucine rich repeat containing 32)
- MAFF (MAF bZIP transcription factor F)
- MAP1S (microtubule associated protein 1S)
- METRN (meteorin, glial cell differentiation regulator)
- MICOS10-NBL1 (MICOS10-NBL1 readthrough)
- MIEF2 (mitochondrial elongation factor 2)
- MINDY2 (MINDY lysine 48 deubiquitinase 2)
- MRPL19 (mitochondrial ribosomal protein L19)
- MRPL55 (mitochondrial ribosomal protein L55)
- MSRB3 (methionine sulfoxide reductase B3)
- MTFP1 (mitochondrial fission process 1)
- MX1 (MX dynamin like GTPase 1)
- MX2 (MX dynamin like GTPase 2)
- NABP2 (nucleic acid binding protein 2)
- NAGLU (N-acetyl-alpha-glucosaminidase)
- NBL1 (NBL1, DAN family BMP antagonist)
- NCK2 (NCK adaptor protein 2)
- NDUFA6 (NADH:ubiquinone oxidoreductase subunit A6)
- NIPSNAP1 (nipsnap homolog 1)
- NOPCHAP1 (NOP protein chaperone 1)
- ORAI3 (ORAI calcium release-activated calcium modulator 3)
- PALM2AKAP2 (PALM2 and AKAP2 fusion)
- PAQR3 (progestin and adipoQ receptor family member 3)
- PAQR4 (progestin and adipoQ receptor family member 4)
- PBX1 (PBX homeobox 1)
- PCDHGC3 (protocadherin gamma subfamily C, 3)
- PCDHGC4 (protocadherin gamma subfamily C, 4)
- PCMTD2 (protein-L-isoaspartate (D-aspartate) O-methyltransferase domain containing 2)
- PDXP (pyridoxal phosphatase)
- PELI3 (pellino E3 ubiquitin protein ligase family member 3)
- PHETA1 (PH domain containing endocytic trafficking adaptor 1)
- PTGES2 (prostaglandin E synthase 2)
- PTPN14 (protein tyrosine phosphatase non-receptor type 14)
- PTTG1IP (PTTG1 interacting protein)
- PUDP (pseudouridine 5'-phosphatase)
- RAVER1 (ribonucleoprotein, PTB binding 1)
- RBM38 (RNA binding motif protein 38)
- RENBP (renin binding protein)
- RNF114 (ring finger protein 114)
- RNF208 (ring finger protein 208)
- RNF25 (ring finger protein 25)
- RNF6 (ring finger protein 6)
- RTL8A (retrotransposon Gag like 8A)
- RTL8B (retrotransposon Gag like 8B)
- RTL8C (retrotransposon Gag like 8C)
- RTN3 (reticulon 3)
- S100A4 (S100 calcium binding protein A4)
- SEC61A1 (SEC61 translocon subunit alpha 1)
- SELENOF (selenoprotein F)
- SETD2 (SET domain containing 2, histone lysine methyltransferase)
- SGSH (N-sulfoglucosamine sulfohydrolase)
- SLC35B2 (solute carrier family 35 member B2)
- SMIM3 (small integral membrane protein 3)
- SNRPD2 (small nuclear ribonucleoprotein D2 polypeptide)
- SRP14 (signal recognition particle 14)
- STEAP2 (STEAP2 metalloreductase)
- STIMATE (STIM activating enhancer)
- STX17 (syntaxin 17)
- SUOX (sulfite oxidase)
- TATDN2 (TatD DNase domain containing 2)
- TBCEL (tubulin folding cofactor E like)
- TGFBR1 (transforming growth factor beta receptor 1)
- TM2D2 (TM2 domain containing 2)
- TMEM219 (transmembrane protein 219)
- TMEM33 (transmembrane protein 33)
- TNFSF12 (TNF superfamily member 12)
- TNFSF12-TNFSF13 (TNFSF12-TNFSF13 readthrough)
- TOB1 (transducer of ERBB2, 1)
- TOMM40L (translocase of outer mitochondrial membrane 40 like)
- TRIM34 (tripartite motif containing 34)
- TSLIG3A (tRNA splicing ligase complex subunit 3A)
- TUT1 (terminal uridylyl transferase 1, U6 snRNA-specific)
- UNG (uracil DNA glycosylase)
- URGCP (upregulator of cell proliferation)
- VGF (VGF nerve growth factor inducible)
- VSTM2L (V-set and transmembrane domain containing 2 like)
- WDR45B (WD repeat domain 45B)
- ZBTB20 (zinc finger and BTB domain containing 20)
- ZBTB9 (zinc finger and BTB domain containing 9)
- ZC3H4 (zinc finger CCCH-type containing 4)
- ZDHHC23 (zDHHC palmitoyltransferase 23)
- ZNF124 (zinc finger protein 124)
- ZNF136 (zinc finger protein 136)
- ZNF3 (zinc finger protein 3)
- ZNF512 (zinc finger protein 512)
- ZNF551 (zinc finger protein 551)
- ZNF670 (zinc finger protein 670)
- ZNF880 (zinc finger protein 880)

Study: PMC9010035
